# PD231039

Organism: Homo sapiens
Source: Probes & Drugs

Targets (6):
- KDM4E (lysine demethylase 4E): biochemical pActivity 4.55
- KMT2A (lysine methyltransferase 2A): biochemical pActivity 4.75
- MAPT (microtubule associated protein tau): biochemical pActivity 4.88
- MEN1 (menin 1): biochemical pActivity 4.75
- RORC (RAR related orphan receptor C): biochemical pActivity 5.72
- SKA: biochemical pActivity 5.6
